Organism: Sus scrofa
Source: Gene Ontology annotations
Aspect: biological process
Evidence codes: IDA direct assay; IEA electronic annotation

Genes annotated directly (2):
- DHRS4 (dehydrogenase/reductase 4): involved in, IDA PMID:12604222
- NMT1 (N-myristoyltransferase 1): involved in, IEA

Further genes annotated to more specific terms (41):
- CBR1 (carbonyl reductase 1)
- AKR1C2 (putative aldo-keto reductase family 1 member C2)
- STAT5B (signal transducer and activator of transcription 5B)
- AKR1B1 (aldo-keto reductase family 1 member B)
- VKORC1 (vitamin K epoxide reductase complex subunit 1)
- COQ2 (coenzyme Q2, polyprenyltransferase)
- SULT1C4 (sulfotransferase family 1C member 4)
- NQO1 (NAD(P)H quinone dehydrogenase 1)
- TPI1 (triosephosphate isomerase 1)
- GATD1 (glutamine amidotransferase class 1 domain containing 1)
- DHRS9 (dehydrogenase/reductase 9)
- HSD17B10 (hydroxysteroid 17-beta dehydrogenase 10)
- CYP11A1 (cytochrome P450 family 11 subfamily A member 1)
- PDSS1 (decaprenyl diphosphate synthase subunit 1)
- HAGH (hydroxyacylglutathione hydrolase)
- GGCX (gamma-glutamyl carboxylase)
- COQ8A (coenzyme Q8A)
- UBIAD1 (UbiA prenyltransferase domain containing 1)
- AKR1C1 (aldo-keto reductase family 1, member C1)
- COQ6 (coenzyme Q6, monooxygenase)
- BDH1 (3-hydroxybutyrate dehydrogenase 1)
- CYP46A1 (cytochrome P450 family 46 subfamily A member 1)
- COQ5 (coenzyme Q5, methyltransferase)
- PNKD (PNKD metallo-beta-lactamase domain containing)
- COQ7 (coenzyme Q7, hydroxylase)
- COQ8B (coenzyme Q8B)
- COQ3 (coenzyme Q3, methyltransferase)
- AKR1C3 (aldo-keto reductase family 1 member C3)
- COQ9 (coenzyme Q9)
- CYP11B1
- HAGHL (hydroxyacylglutathione hydrolase like)
- RTN4IP1 (reticulon 4 interacting protein 1)
- AIFM2 (AIF family member 2)
- COQ4 (coenzyme Q4)
- EDNRB (endothelin receptor type B)
- HSD17B6 (hydroxysteroid 17-beta dehydrogenase 6)
- CYP17A1 (cytochrome P450 family 17 subfamily A member 1)
- CACNA1H (calcium voltage-gated channel subunit alpha1 H)
- AKR1A1 (aldo-keto reductase family 1 member A1)
- SRD5A2 (steroid 5 alpha-reductase 2)
- VKORC1L1 (vitamin K epoxide reductase complex subunit 1 like 1)

GO term: ketone metabolic process
The chemical reactions and pathways involving any of a class of organic compounds that contain the carbonyl group, CO, and in which the carbonyl group is bonded only to carbon atoms, as carried out by individual cells. The general formula for a ketone is RCOR, where R and R are alkyl or aryl groups.
Identifier: GO:0042180
Synonyms: ketone metabolism
Parent terms: is a metabolic process
Child terms with annotated genes: menaquinone metabolic process (1); methylglyoxal metabolic process (5); aldosterone metabolic process (3); cortisol metabolic process (4); ketone biosynthetic process (18); ketone catabolic process (6); vitamin K metabolic process (7); progesterone metabolic process (7); daunorubicin metabolic process (5); doxorubicin metabolic process (6); brexanolone metabolic process (2); quinone metabolic process (13)
